PMC2743241__F1
Homo sapiens, Harmonizome dataset PFOCR Pathway Figure Associations 2024

Hedgehog-Gli Signaling Pathway Inhibitors as Anticancer Agents (Pathway Figure Optical Character Recognition, )

Study: PMC2743241
Link: https://pfocr.wikipathways.org/figures/PMC2743241__F1.html
Set type: pathway
Association: protein-pathway associations extracted from figures in published literature
Measurement: association by literature curation

Genes (8):
- SUFU (SUFU negative regulator of hedgehog signaling)
- DYRK2 (dual specificity tyrosine phosphorylation regulated kinase 2)
- GLI3 (GLI family zinc finger 3)
- SMO (smoothened, frizzled class receptor)
- GLI1 (GLI family zinc finger 1)
- REN (renin)
- GLI2 (GLI family zinc finger 2)
- GSK3B (glycogen synthase kinase 3 beta)
